Organism: Homo sapiens
Source: miEAA, miRWalk GO mature

microRNAs (15):
hsa-let-7c-5p, hsa-miR-130b-3p, hsa-miR-148a-3p, hsa-miR-148b-3p, hsa-miR-17-5p, hsa-miR-19b-3p, hsa-miR-21-5p, hsa-miR-24-3p, hsa-miR-25-3p, hsa-miR-26b-5p, hsa-miR-29b-2-5p, hsa-miR-30a-5p, hsa-miR-326, hsa-miR-335-5p, hsa-miR-375-3p

microRNA set: GO0034704 calcium channel complex
